Organism: Candida albicans SC5314
Source: Gene Ontology annotations
Aspect: molecular function
Evidence codes: IBA biological aspect of ancestor; IEA electronic annotation

Genes annotated directly (2):
- CAALFM_C302010CA (uncharacterized protein): enables, IEA; IBA
- CAALFM_C601300WA: enables, IBA

Genes annotated directly: enables, IEA (14):
CAALFM_C209070CA, CEM1, ERG10, ERG13, FOX3, KGD2, LAT1, PDX1, POT1, POT1-2, SCT1, SCT2, SLC1, TAZ1

Further genes annotated to more specific terms (167):
ACT1 AKR1 ARE2 ARG2 ARP4 ATF1 ATG12 ATG5 ATS1 BRE1 BUL1 BUL4 C3_03130C_A CAALFM_C100530CA CAALFM_C100540CA CAALFM_C100860WA CAALFM_C102740CA CAALFM_C103180WA CAALFM_C103920CA CAALFM_C104560WA CAALFM_C111610CA CAALFM_C114170WA CAALFM_C114500CA CAALFM_C200230WA CAALFM_C200280CA
CAALFM_C200350WA CAALFM_C201570WA CAALFM_C202520WA CAALFM_C205900WA CAALFM_C206040CA CAALFM_C206120CA CAALFM_C206780CA CAALFM_C208690CA CAALFM_C300520WA CAALFM_C300940WA CAALFM_C302410CA CAALFM_C302840WA CAALFM_C302850CA CAALFM_C302930WA CAALFM_C303760WA CAALFM_C304420WA CAALFM_C304790WA CAALFM_C304970CA CAALFM_C305280CA CAALFM_C305680WA CAALFM_C305850WA CAALFM_C306040WA CAALFM_C306490WA CAALFM_C306560WA CAALFM_C306990WA
CAALFM_C307380WA CAALFM_C400470CA CAALFM_C400500WA CAALFM_C401290WA CAALFM_C401560CA CAALFM_C401760WA CAALFM_C402960WA CAALFM_C405250WA CAALFM_C405740CA CAALFM_C407210WA CAALFM_C501440CA CAALFM_C504790CA CAALFM_C600260WA CAALFM_C600490WA CAALFM_C601350WA CAALFM_C601620WA CAALFM_C602900CA CAALFM_C604050WA CAALFM_C604280WA CAALFM_C604470CA CAALFM_C701480WA CAALFM_C704090CA CAALFM_CR00870CA CAALFM_CR01170WA CAALFM_CR04240CA
CAALFM_CR04350CA CAALFM_CR05540CA CAALFM_CR06310WA CAALFM_CR06770CA CAALFM_CR08640CA CAALFM_CR08650CA CAALFM_CR09750CA CAALFM_CR10400WA CAALFM_CR10610CA CAT2 CDC34 CDC4 CDC53 CIT1 CTN1 CTN3 DOA10 EAF3 EAF6 EAF7 ECM42 ECO1 ENO1 EPL1 ESA1
FAS1 FAS2 FEN1 FEN12 FGR3 GCN5 GNA1 GPC1 GUP1 GWT1 HAT1 HAT2 HEM1 HEX3 HPA2 HRD1 HRT1 HST1 HST2 HST3 LAC1 LAG1 LCB2 LEU4 LEU42
LPT1 LRO1 LYS21 LYS22 MCT1 MET2 MLS1 MMS2 MMS21 NAA20 NAT4 NAT5 NBN1 NGS1 NMT1 NOT4 PEX12 PEX2 PEX4 PRP19 RAD18 RAD6 RSP5 RTT109 SAS2
SAS3 SIR2 SIZ1 SPT10 SWC4 TOM1 TRA1 TRY3 UBC13 UBC15 UBC4 UBC7 UBC8 UBC9 UBR1 VID21 YAF9

GO term: acyltransferase activity
Catalysis of the transfer of an acyl group from one compound (donor) to another (acceptor).
Identifier: GO:0016746
Synonyms: transferase activity, transferring acyl groups
Parent terms: is a transferase activity
Child terms with annotated genes: acyltransferase activity, transferring groups other than amino-acyl groups (92); aminoacyltransferase activity (79); acyltransferase activity, acyl groups converted into alkyl on transfer (7); amino acid acyltransferase activity (3)
